Organism: Homo sapiens
Source: miEAA, GO Annotations indirect mature

microRNAs (242):
hsa-let-7a-3p, hsa-let-7b-3p, hsa-let-7b-5p, hsa-let-7f-1-3p, hsa-let-7f-2-3p, hsa-miR-106a-3p, hsa-miR-106a-5p, hsa-miR-106b-5p, hsa-miR-1185-1-3p, hsa-miR-1185-2-3p, hsa-miR-1200, hsa-miR-1228-3p, hsa-miR-1229-5p, hsa-miR-1236-3p, hsa-miR-124-3p, hsa-miR-1247-3p, hsa-miR-1277-5p, hsa-miR-128-3p, hsa-miR-1283, hsa-miR-1284, hsa-miR-1289, hsa-miR-1304-3p, hsa-miR-1305, hsa-miR-1307-3p, hsa-miR-130a-3p,
hsa-miR-130b-3p, hsa-miR-132-3p, hsa-miR-135a-5p, hsa-miR-135b-5p, hsa-miR-140-5p, hsa-miR-1468-3p, hsa-miR-148a-3p, hsa-miR-148b-3p, hsa-miR-149-5p, hsa-miR-152-3p, hsa-miR-155-5p, hsa-miR-17-5p, hsa-miR-181a-5p, hsa-miR-181b-5p, hsa-miR-181c-5p, hsa-miR-181d-3p, hsa-miR-181d-5p, hsa-miR-185-5p, hsa-miR-187-5p, hsa-miR-190a-3p, hsa-miR-197-5p, hsa-miR-1972, hsa-miR-199a-5p, hsa-miR-19a-3p, hsa-miR-19b-3p,
hsa-miR-203b-3p, hsa-miR-205-3p, hsa-miR-20a-5p, hsa-miR-20b-3p, hsa-miR-20b-5p, hsa-miR-212-3p, hsa-miR-216a-3p, hsa-miR-218-5p, hsa-miR-223-3p, hsa-miR-223-5p, hsa-miR-224-5p, hsa-miR-2276-3p, hsa-miR-2277-3p, hsa-miR-2392, hsa-miR-24-1-5p, hsa-miR-24-2-5p, hsa-miR-2682-3p, hsa-miR-26b-3p, hsa-miR-26b-5p, hsa-miR-27a-3p, hsa-miR-27b-3p, hsa-miR-299-5p, hsa-miR-300, hsa-miR-301a-3p, hsa-miR-301b-3p,
hsa-miR-3074-5p, hsa-miR-30a-5p, hsa-miR-30b-5p, hsa-miR-30c-5p, hsa-miR-30d-5p, hsa-miR-30e-5p, hsa-miR-3116, hsa-miR-3121-3p, hsa-miR-3121-5p, hsa-miR-3124-3p, hsa-miR-3132, hsa-miR-3133, hsa-miR-3135b, hsa-miR-3137, hsa-miR-3152-5p, hsa-miR-3155a, hsa-miR-3155b, hsa-miR-3158-5p, hsa-miR-3179, hsa-miR-3187-3p, hsa-miR-3190-5p, hsa-miR-3198, hsa-miR-3202, hsa-miR-324-5p, hsa-miR-335-5p,
hsa-miR-3605-5p, hsa-miR-3610, hsa-miR-3613-3p, hsa-miR-3617-5p, hsa-miR-3663-3p, hsa-miR-3666, hsa-miR-3681-3p, hsa-miR-3682-3p, hsa-miR-377-3p, hsa-miR-378a-5p, hsa-miR-381-3p, hsa-miR-3913-3p, hsa-miR-3942-3p, hsa-miR-410-3p, hsa-miR-4251, hsa-miR-4262, hsa-miR-4263, hsa-miR-4284, hsa-miR-4286, hsa-miR-4294, hsa-miR-4295, hsa-miR-4301, hsa-miR-4309, hsa-miR-431-5p, hsa-miR-4428,
hsa-miR-4438, hsa-miR-4442, hsa-miR-4452, hsa-miR-448, hsa-miR-4495, hsa-miR-449b-3p, hsa-miR-4502, hsa-miR-450b-5p, hsa-miR-4529-5p, hsa-miR-4539, hsa-miR-454-3p, hsa-miR-455-5p, hsa-miR-4635, hsa-miR-4638-5p, hsa-miR-4666a-3p, hsa-miR-4668-3p, hsa-miR-4681, hsa-miR-4691-3p, hsa-miR-4708-3p, hsa-miR-4709-5p, hsa-miR-4717-5p, hsa-miR-4740-3p, hsa-miR-4747-5p, hsa-miR-4774-3p, hsa-miR-4786-5p,
hsa-miR-4795-5p, hsa-miR-4803, hsa-miR-484, hsa-miR-495-3p, hsa-miR-5007-5p, hsa-miR-501-5p, hsa-miR-5011-5p, hsa-miR-506-5p, hsa-miR-5091, hsa-miR-5094, hsa-miR-511-3p, hsa-miR-518a-5p, hsa-miR-5196-5p, hsa-miR-519a-3p, hsa-miR-519b-3p, hsa-miR-519c-3p, hsa-miR-519d-3p, hsa-miR-520d-5p, hsa-miR-520g-3p, hsa-miR-520h, hsa-miR-524-5p, hsa-miR-526b-3p, hsa-miR-526b-5p, hsa-miR-527, hsa-miR-539-5p,
hsa-miR-548ac, hsa-miR-548aj-5p, hsa-miR-548aw, hsa-miR-548b-3p, hsa-miR-548bb-3p, hsa-miR-548c-3p, hsa-miR-548d-3p, hsa-miR-548f-5p, hsa-miR-548g-5p, hsa-miR-548h-3p, hsa-miR-548x-5p, hsa-miR-548z, hsa-miR-558, hsa-miR-5688, hsa-miR-5739, hsa-miR-578, hsa-miR-593-3p, hsa-miR-605-5p, hsa-miR-6083, hsa-miR-615-3p, hsa-miR-627-3p, hsa-miR-641, hsa-miR-6511b-5p, hsa-miR-6516-3p, hsa-miR-661,
hsa-miR-6716-5p, hsa-miR-6722-5p, hsa-miR-6741-3p, hsa-miR-6741-5p, hsa-miR-6742-3p, hsa-miR-6746-5p, hsa-miR-6765-3p, hsa-miR-6771-5p, hsa-miR-6776-5p, hsa-miR-6781-3p, hsa-miR-6782-5p, hsa-miR-6807-5p, hsa-miR-6811-5p, hsa-miR-6818-3p, hsa-miR-6836-3p, hsa-miR-6845-3p, hsa-miR-6867-5p, hsa-miR-6869-5p, hsa-miR-6872-3p, hsa-miR-6882-5p, hsa-miR-6890-3p, hsa-miR-6894-5p, hsa-miR-6895-3p, hsa-miR-7-1-3p, hsa-miR-7-2-3p,
hsa-miR-7106-5p, hsa-miR-7151-3p, hsa-miR-7152-5p, hsa-miR-744-5p, hsa-miR-7704, hsa-miR-7851-3p, hsa-miR-802, hsa-miR-8053, hsa-miR-8064, hsa-miR-8485, hsa-miR-877-3p, hsa-miR-924, hsa-miR-92a-3p, hsa-miR-92b-3p, hsa-miR-93-5p, hsa-miR-96-5p, hsa-miR-98-3p

microRNA set: cholesterol import (GO:0070508)
